# Severe congenital neutropenia X-linked

Organism: Homo sapiens
Source: Enrichr library Rare Diseases AutoRIF Gene Lists
Set type: genes associated with a disease
Resource: https://amp.pharm.mssm.edu/geneshot/

Genes (16):
CD40, IFNGR1, GFI1, BCL2L1, RHO, CD4, MSC, ATP2A2, GALE, IFNG, CDC42, STAT1, CD40LG, CXCR4, CASP3, HAX1
